Compound: CYANIDIN
Species: Homo sapiens
Database: Probes & Drugs

Targets (7):
- F2 (coagulation factor II, thrombin): biochemical pActivity 7.36
- NR1H3 (nuclear receptor subfamily 1 group H member 3): biochemical pActivity 5.56
- DPP4 (dipeptidyl peptidase 4): biochemical pActivity 5.85
- GLO1 (glyoxalase I): biochemical pActivity 4.93
- CD38 (CD38 molecule): biochemical pActivity 4.66
- NR1H2 (nuclear receptor subfamily 1 group H member 2): biochemical pActivity 4.13
- SNCA (synuclein alpha): cellular pActivity 4.99
